Undetectable dark-adapted electroretinogram
Homo sapiens, Human Phenotype Ontology gene annotations

Identifier: HP:0030474
Parent terms: is a Abnormal dark-adapted electroretinogram

Genes with this phenotype in their diseases (3):
- CFAP20 (cilia and flagella associated protein 20): retinitis pigmentosa 107 (OMIM:621587, 2/2)
- CLN3 (CLN3 lysosomal/endosomal transmembrane protein, battenin): retinitis pigmentosa 101 (OMIM:621548, 6/6)
- RLBP1 (retinaldehyde binding protein 1): Bothnia retinal dystrophy (ORPHA:85128, very frequent)
